Organism: Homo sapiens
Source: miEAA, miRWalk GO mature

microRNAs (20):
hsa-let-7b-5p, hsa-miR-1-3p, hsa-miR-101-3p, hsa-miR-124-3p, hsa-miR-125a-5p, hsa-miR-128-3p, hsa-miR-149-5p, hsa-miR-155-5p, hsa-miR-16-5p, hsa-miR-192-5p, hsa-miR-215-5p, hsa-miR-30a-5p, hsa-miR-30b-5p, hsa-miR-32-5p, hsa-miR-331-3p, hsa-miR-335-5p, hsa-miR-34a-5p, hsa-miR-455-3p, hsa-miR-590-3p, hsa-miR-92a-3p

microRNA set: GO0006048 udp n acetylglucosamine biosynthetic process
